Cytotoxic T cell, Liver
Mus musculus, CellMarker 2.0

Cell Ontology: CL:0000910
Papers: Effects of concanavalin A treatment on CD8 mRNA expression in mouse liver. Japanese journal of pharmacology 1998 (PMID 9804070) | XYZeq: Spatially resolved single-cell RNA sequencing reveals expression heterogeneity in the tumor microenvironment. Science advances 2021 (PMID 33883145)
Tissue: Liver
Condition: normal

Marker genes (2):
- Cd8b1 (CD8 subunit beta 1): reported as Cd8b; experiment (PMID 33883145)
- CD8: experiment (PMID 9804070)
